# FAD transmembrane transport

Organism: Caenorhabditis elegans
Source: Gene Ontology annotations
Aspect: biological process
Evidence codes: IEA electronic annotation

The process in which flavin-adenine dinucleotide (FAD) is transported across a membrane. FAD forms the coenzyme of the prosthetic group of various flavoprotein oxidoreductase enzymes, in which it functions as an electron acceptor by being reversibly converted to its reduced form.

Genes annotated directly (1):
- slc-25A32 (Mitochondrial folate transporter/carrier): involved in, IEA

Identifier: GO:0035350
Synonyms: FAD membrane transport
Parent terms: is a FAD transport; is a nucleotide transmembrane transport
